Organism: Mus musculus
Source: MSigDB 2026.2.Mm, Mammalian Phenotype Ontology

Members (6):
Cfl1, Dll1, Dll3, Fbxw7, Hes7, Mesp2

Gene set: MP_ABNORMAL_SOMITE_BORDER_MORPHOLOGY
any structural anomaly of the anatomical surface separating somites; somite formation requires the physical separation of somitic tissue from the initially continuous presomitic mesoderm (PSM), coalescence of cells in the forming somite, and the establishment of a stable border between the somite and the PSM; when a somite forms in the anterior end of the PSM, an intersomitic boundary (also called a fissure, gap, or cleft) emerges, and it is rapidly followed by a mesenchymal-to-epithelial transition of cells that face a forming gap
Exact source: MP:0012728
